Organism: Homo sapiens
Source: ChEA3 tissue library, lung
Content: genes co-expressed with the factor in samples of this tissue

Co-expressed genes (300):
GPSM3 MS4A1 PLEK WIPF1 RASA3 WAS C19orf38 RASGRP2 GAPT FYB1 CFP ASTL FCRLA PRKCB PIK3CG LILRA1 PPP1R18 SEPTIN6 LCP2 ACOD1 EPSTI1 TAOK3 OR2B11 FCN1 BIN2
NLRP3 LILRB2 CACNA2D4 RBKS JAK3 C11orf21 SP110 DOCK2 IRAK4 TMEM71 SH2B3 CD300E CD79B LIMD2 CD37 EHD1 CD1D CD72 SERPINB9 FERMT3 CYTH4 DOCK10 TSPAN32 BTK SELL
SMIM3 SLC9A9 RP11-848G14.5 PARVG CTB-133G6.1 VSIR ADRA2B BANK1 CD84 CD19 IL1B CLEC10A CCDC88B PSTPIP2 PIP4K2A YPEL5 FCER2 CCL3L3 AP1S2 TASL MAX RAB37 ADGRE2 CD300LB INPP5D
ELF1 AMPD3 CD22 LGALS2 ERICH1 AC008984.7 DOCK8 FLI1 CARD8 ADAM19 MYO1F SFMBT2 ARHGDIB JAK2 MAPRE2 TRAF3IP3 CLEC4D CD226 ITGAM THAP2 RP11-12A2.1 CYSLTR2 OR5B21 HLA-DOB MPEG1
SAMSN1 TESPA1 CLEC4A DAPP1 P2RX1 TRAF1 HCLS1 N4BP2L1 SNN ABTB1 SP140 TMEM106A DUSP22 SLA2 IRF4 CD1C MAST3 NRROS MOB3A LAT GMIP R3HDM4 B2M TLE4 MEFV
LSMEM1 PLEKHO1 FAM78A TPST2 GMFG CD180 GABARAPL2 BLK WDFY4 HACD4 IKZF1 SCLT1 ACAP1 OSTF1 RAB8A LILRB1 ELMO1 GRAP2 KLHL6 RCSD1 CDIP1 TRAPPC2 TNF NIN CTD-2545G14.7
CPNE5 RABGAP1L IL10RA RUFY4 NCF4 SNAP29 DSE UBE2B RGS18 EVI2A PARVB TM6SF1 CIDECP1 LIMS1 CD99 MAP3K5 RGS10 USP20 DOK3 GPR183 STAP1 CCL5 LPAR5 TLR10 TMEM140
ITGAX RASGRP4 GK PIP4P2 STK10 MARCHF2 CTD-2207O23.3 KIAA0513 KRT8P42 STMP1 TBXAS1 CARD16 GPR55 CDKN2D BCL2A1 TMEM88 NLRC5 HRH2 HSH2D CELF2 RAP1B INHBA TENT5C PTPN18 CRBN
RP11-468E2.4 RNASE6 ARHGAP4 C5orf58 FLT3 IQGAP2 CTD-2132N18.3 ZNF271P S100Z SP140L SNX20 FMNL1 ARHGAP45 TNFAIP3 IL16 PDE4B APBB1IP MTND5P5 FCGR2C SNAP23 MPP1 KIF2A NONOP2 EVI2B ARPC4
H3P6 PTGS1 RAP2B UBE2J1 MSL3 BLNK BTN3A2 PIK3CD CR1 RP11-632K20.7 NT5C3A SRGN AL078584.1 GFI1B OST4 CPQ NFKBID ASB8 GLIPR1 SVIP CASS4 TLK1 MAP3K7CL AKAP19 P2RY12
SH3BGRL MNDA CAP1 NFATC1 ATP2A3 NFE2 TUBB1 ABLIM3 DNAJB6 MPIG6B IPCEF1 CXCR2P1 GAB3 DYNLT3 AC013444.1 AC015688.3 PREX1 VAV1 MBNL1 TMEM40 ASS1P1 PIK3R5 RHBDD1 PVALB LTB
MOB3C TAGAP ITGB3 GMPR RIOK3 RAB30 MED12L LOXL3 CIDEB ANKRD55 XPNPEP1 CNST PF4 AKNA ARLN MXD1 PCGF5 FCGR1CP ACRBP SIDT1 TMEM50A STX11 RUFY1 SP100 CH17-472G23.2

Transcription factor: POU2F2 (POU class 2 homeobox 2)
